Organism: Homo sapiens
Source: Harmonizome dataset GO Biological Process Annotations 2015
Set type: biological process

Genes (13):
CAD, CPS1, ARG1, ASL, NAGS, HTT, ASS1, ARG2, OTC, SLC25A2, CEBPA, SLC25A15, CYP2C9

Gene set: urea metabolic process
The chemical reactions and pathways involving urea, the water soluble compound O=C-(NH2)2. (Gene Ontology, GO_0019627)
Link: http://amigo.geneontology.org/amigo/term/GO:0019627
